Phenotype: potassium channel activity
Species: Danio rerio
Database: ZFIN single-gene phenotypes, by affected structure or process
Description: Enables the energy-independent facilitated diffusion of a potassium ion through a transmembrane aqueous pore or channel.
Identifier: GO:0005267
Parent terms: is a monoatomic cation channel activity; is a potassium ion transmembrane transporter activity
Aspect: molecular function

Genes whose perturbation gives this phenotype (1):
- chrnd (cholinergic receptor nicotinic delta subunit): (decreased occurrence) chrnd<tj19d/tj19d> ZDB-PUB-090310-23
